GO term: negative regulation of androgen receptor signaling pathway
Species: Xenopus laevis
Database: Gene Ontology annotations
Description: Any process that decreases the rate, frequency, or extent of the androgen receptor signaling pathway.
Identifier: GO:0060766
Synonyms: negative regulation of androgen receptor signalling pathway
Parent terms: is a negative regulation of intracellular steroid hormone receptor signaling pathway; is a regulation of androgen receptor signaling pathway
Regulates: negatively regulates androgen receptor signaling pathway
Aspect: biological process
Evidence codes: ISS sequence or structural similarity

Genes annotated directly (1):
- tcf21.L (transcription factor 21 L homeolog): acts upstream of or within, ISS
